Phenotype: enteroendocrine cell differentiation
Species: Danio rerio
Database: ZFIN single-gene phenotypes, by affected structure or process
Description: The process in which a relatively unspecialized cell acquires specialized structural and/or functional features of an enteroendocrine cell. Enteroendocrine cells are hormonally active epithelial cells in the gut that constitute the diffuse neuroendocrine system.
Identifier: GO:0035883
Parent terms: is a epithelial cell differentiation
Child terms with annotated genes: type B pancreatic cell differentiation (8); pancreatic A cell differentiation (3); intestinal type D enteroendocrine cell differentiation (1)
Aspect: biological process

Genes whose perturbation gives this phenotype (11):
- camk1da (calcium/calmodulin dependent protein kinase IDa): (disrupted) nl1Tg + MO2-camk1da ZDB-PUB-160311-1
- pdx1 (pancreatic and duodenal homeobox 1): (disrupted) nl1Tg + MO1-pdx1 ZDB-PUB-160311-1
- klf4 (KLF transcription factor 4): (disrupted) AB + MO1-klf4 + MO2-klf4 ZDB-PUB-110629-13
- klhl42 (kelch like family member 42): (disrupted) nl1Tg + MO1-klhl42 ZDB-PUB-160311-1
- adamts9 (ADAM metallopeptidase with thrombospondin type 1 motif, 9): (disrupted) nl1Tg + MO1-adamts9 ZDB-PUB-160311-1
- zgc:153115 (zgc:153115): (disrupted) nl1Tg + MO1-zgc:153115 ZDB-PUB-160311-1
- pepd (peptidase D): (disrupted) nl1Tg + MO1-pepd ZDB-PUB-160311-1
- zfand3 (zinc finger, AN1-type domain 3): (disrupted) nl1Tg + MO1-zfand3 ZDB-PUB-160311-1
- notch2 (notch receptor 2): (disrupted) nl1Tg + MO1-notch2 ZDB-PUB-160311-1
- pax4 (paired box 4): (disrupted) nl1Tg + MO3-pax4 ZDB-PUB-160311-1
- gckr (glucokinase regulator): (disrupted) nl1Tg + MO1-gckr ZDB-PUB-160311-1

Further genes annotated to more specific terms (9):
cdx4, dachb, hnf1ba, ins, lama1, mnx1, myt1b, pax6b, sox9b
